# dilated cardiomyopathy 1CC

Organism: Mus musculus
Source: Rat Genome Database disease ontology annotations
Evidence codes: IAGP association of genotype and phenotype; ISO sequence orthology

A dilated cardiomyopathy that has material basis in mutation in the NEXN gene on chromosome 1p31.1.

Genes annotated directly (1):
- Nexn (nexilin): IAGP from MouseDO; ISO from CTD; ISO from OMIM; 1 more

Identifier: DOID:0110424
Synonyms: CMD1CC
Parent terms: is a autosomal dominant disease; is a dilated cardiomyopathy
